# Salivary Gland Neoplasms

Organism: Homo sapiens
Source: Harmonizome dataset HuGE Navigator Gene-Phenotype Associations
Set type: phenotype
Association: gene-phenotype associations by automated GWAS curation
Measurement: genetic association by text-mining

Genes (15):
CCR5 XRCC1 ACTN4 CXCL12 BRCA1 CREBBP ERBB2 CCND1 BRAF MDM2 PIK3CA KDM6A CDKN2A SMARCA2 EGFR
